negative regulation of glucocorticoid secretion
Sus scrofa, Gene Ontology annotations

Any process that stops, prevents or reduces the frequency, rate or extent of glucocorticoid secretion.

Identifier: GO:2000850
Parent terms: is a negative regulation of corticosteroid hormone secretion; is a regulation of glucocorticoid secretion
Regulates: negatively regulates glucocorticoid secretion
Aspect: biological process
Evidence codes: IEA electronic annotation

Genes annotated directly (2):
- CRY1 (cryptochrome circadian regulator 1): involved in, IEA
- CRY2 (cryptochrome circadian regulator 2): involved in, IEA
